Organism: Homo sapiens
Source: CellMarker 2.0
Tissue: Thymus
Condition: normal

Marker genes (3):
- FXYD3 (FXYD domain containing ion transport regulator 3): experiment (PMID 34659232)
- IL1RN (interleukin 1 receptor antagonist): experiment (PMID 34659232)
- LYPD2 (LY6/PLAUR domain containing 2): experiment (PMID 34659232)

Cell type: Corneocyte-like cell, Thymus
Papers: Novel Combination of Surface Markers for the Reliable and Comprehensive Identification of Human Thymic Epithelial Cells by Flow Cytometry: Quantitation and Transcriptional Characterization of Thymic Stroma in a Pediatric Cohort. Frontiers in immunology 2021 (PMID 34659232)
